# nts

Organism: Danio rerio
Source: FishEnrichr library KEGG 2019
Set type: genes taking part in a curated pathway

Genes (52):
adora1b, adora2b, aplnrb, bdkrb1, bdkrb2, calcrla, calcrlb, chrna1, chrna3, chrna5, chrna6, chrna7a, chrna9a, chrnb1, cnr1, cnr2, cysltr1, cysltr3, f2rl1.1, f2rl1.2, gabra2a, gal, gh1, gip, grin1b,
grin2bb, grin2ca, grin2cb, grin2da, grin3a, grin3ba, grin3bb, lhcgr, mlnr, npffr1l2, npffr1l3, oxt, p2rx5, p2ry1, p2ry4, p2ry6, p2ry8, prlhr2a, prlhr2b, taar14b, thraa, thrab, thrb, trhr2, trhra,
trhrb, tshr
